Organism: Rattus norvegicus
Source: Rat Genome Database disease ontology annotations
Evidence codes: ISO sequence orthology

Genes annotated directly (1):
- Rps7 (ribosomal protein S7): ISO from CTD; ISO from OMIM; ISO from ClinVar PMID:16199547

Disease: Diamond-Blackfan anemia 8
A Diamond-Blackfan anemia that has material basis in heterozygous mutation in the RPS7 gene on chromosome 2p25.3.
Identifier: DOID:0111881
Synonyms: DBA8; RPS7-RELATED CONDITION; RPS7-related Diamond-Blackfan anemia
Parent terms: is a autosomal dominant disease; is a Diamond-Blackfan anemia
